Organism: Homo sapiens
Source: Enrichr library Azimuth 2023
Set type: marker genes of a cell type
Resource: https://azimuth.hubmapconsortium.org/

Genes (9):
ANXA9 CRCT1 CRNN LCE3A LCE3D LCE3E PDZK1IP1 PLA2G2F TENT5B

Gene set: Tonsil-L2-Outer Surface
